# hsa-miR-432-5p

Organism: Homo sapiens
Source: DIANA-TarBase v9

Targets supported by HITS-CLIP (447):
RPL22L1, SERPINE2, NBAS, SYNJ2BP-COX16, UBE3A, ABAT, MN1, NFIA, BAHD1, EPHX1, SLC38A1, EEA1, TLN1, TTC27, ZBTB41, ARFGEF2, CLUH, FGF2, ATP6V0C, CELF4, YARS1, ACTN4, PAFAH1B1, NET1, DST,
SRSF1, PDCD6-AHRR, GAD2, TCEA2, RASGRF2, RFTN1, AFF1, PM20D2, CRTAC1, CCNT2, CDK12, SYNE1, COX16, KDM3B, RERE, MFHAS1, TUBB2A, NREP, ERMN, LPGAT1, BRD3, TENM3, STRN, CHD5, GTF2IRD1,
COL14A1, VTA1, CHD3, BTG3, PWWP2A, DSG2, POLR2K, WDR1, SLU7, DYNLRB1, PHLPP2, RPL8, SUCO, CHMP2A, MGRN1, CAMKK2, CUL1, IRF9, AHRR, CAMSAP2, ACTR3, ITPKB, SEPTIN10, ST8SIA3, COG6,
EFTUD2, RNF113A, KDM7A, RABEP1, ZRANB1, C22orf39, MLLT6, DCP1A, PHLPP1, SCAMP5, CASC3, MCM4, RGMA, MASP1, REPS1, RYR2, SNX17, NRG3, ZC3HAV1, SETX, KCTD10, PHF10, TRPM7, PI4KA, XRN1,
KIF1A, RAPGEF6, PPARD, HSP90B1, NHSL3, PCLO, ATP2A2, BACH2, PITPNC1, UBE2I, EWSR1, PCDH19, TPR, ATIC, ACO2, AP1S1, EIF1, UBAP1, ENSG00000289720, ENSG00000259529, H2BC8, PKP4, RICTOR, USP10, ERBB4,
DDX54, CEP170, SRPK2, KCTD16, BMS1, MED14, BROX, BSN, H2BC5, FMNL2, DDR2, GOT1, PRKAA1, SLC61A1, CASP2, RABGAP1L, SLTM, PRKDC, MAP4K4, PDK1, ARPC1A, H2BC4, SORCS1, FSTL1, ENSG00000285901,
ANLN, PPP1R2B, YEATS2, CDK16, DDX50, PPP1R13B, NNT, AMIGO1, RUNDC3B, LTN1, THAP4, TRIM28, ENSG00000259784, FAT2, PDAP1, ZNF638, NRIP1, OSBPL8, TBC1D22B, ZNF503, ZNF703, HSPH1, CNST, PRRC2B, KIF3C,
SLC20A1, PKM, UBTF, EFHC2, HNRNPR, QRICH1, MTHFD1, MTSS1, SPOCK2, TMEM259, CYRIA, TRAPPC2L, CALD1, PRKACB, SERPINE1, CABIN1, HIRA, EIF4G3, PCDH9, TRIM23, NME1-NME2, GNAI2, ACSL1, CSNK1E, NOLC1,
ANK2, SNX27, PPFIA2, RAB11FIP2, PPP1R18, NIPAL3, CSNK1A1, CCDC6, EFEMP1, GRM7, UTRN, MDGA2, ZC3H13, TPI1, B3GNT2, THSD7A, TSC22D2, PPP1R37, ZFY, RAD54L2, HERC1, ADIPOR1, TMEM128, SNX10, PRP4K,
TBCB, HUWE1, SSBP2, ENTPD7, PITPNM1, WAC, MTCH1, MBLAC2, DZIP3, FLNA, RNF130, H2BC21, ANXA11, ADNP2, DCX, SHANK1, EIF4EBP2, RBM27, MLLT3, GRM3, VMP1, WDR33, HEXB, CTTNBP2NL, SEPTIN7,
YWHAB, U2SURP, ZBED1, FXYD7, MKNK1, FAM107A, HNRNPUL1, GRK2, ARL5B, SEPTIN8, ECE2, SORT1, AHCYL1, XPO7, ADAM10, STARD7, GSK3A, ARID1B, ATP13A2, CNR1, SLC1A5, PPP1R1B, CGNL1, ETV3, DVL1,
FAR1, TBR1, ZNF558, TLN2, ACSL5, TBC1D24, GYPC, STAT3, RASA3, RCN1, DDX3X, EEF2, EPHB1, EEF1AKMT4-ECE2, CCND2, POLDIP2, PTBP2, TBL1XR1, XRCC1, STK3, LRRC8D, CHD9, DLG2, LETM1, BMERB1,
ENSG00000290315, MACF1, PFDN5, RAB2A, MYOM2, MED24, MEI4, TLE3, BBS7, PLBD2, RBM27-POU4F3, COL9A2, IGF1R, NECTIN1, ENSG00000284686, DSCAM, PCDH1, GEMIN5, FAT4, NOTCH2, NCOA3, SRM, NUCB2, FN1, CADPS,
RNPEPL1, PFKFB3, RAD21, NFE2L1, BTBD7, NME1, PTPRK, GBF1, CHST3, ZNFX1, ANKIB1, ELFN2, AMER2, IRF2BP2, MARCKS, GNB1, ITPK1, LMBRD2, COL6A2, DVL3, PRKAR1B, FUBP1, CORO1C, PTN, STIM1,
UBR3, SERPINH1, SRRT, CNOT1, NENF, MPRIP, ACAD9, SNAI2, CLU, KAT8, ID3, ARHGAP12, TTC7B, SIN3B, SNRPD2, ZFHX2, BSG, FBXL16, PSD, ASCL1, ANKZF1, LPAR1, NEK6, EPAS1, ZCCHC14,
OXSR1, NEO1, MLEC, STRN3, NLGN2, UBE2Z, CCNI, GRM5, USP42, TAF5L, MYOF, NGEF, GRIK1, SETD5, ENSG00000284292, COL12A1, AUTS2, USP47, QSER1, BORCS5, AMOT, SOX11, DAXX, MAST1, CHCHD4,
NRM, ECPAS, IPMK, YLPM1, CDH20, AIMP2, CSMD1, ACTR10, HIPK2, SEPTIN2, AXL, CPSF3, G3BP2, PALM2AKAP2, DENND2B, TOX2, PSMD1, PDE4DIP, SEMA6C, CORO2B, NOL4, ZNF385A, NONO, SPART, TPTEP2-CSNK1E,
TRIM9, ENSG00000268643, INSR, GABRA2, LRRN1, MAP1B, KIF21A, NCOR2, BCORL1, DCAF5, PLS3, ATE1, PEX19, ALPL, MCM3AP, SMARCA5, LRRC8A, WIPF1, ENSG00000273217, EP300, SPTBN1, MAP1A

Targets supported by Luciferase Reporter Assay (3):
MECP2 NES RCOR1
